Organism: Homo sapiens
Source: Probes & Drugs

Targets (10):
- DHFR (dihydrofolate reductase): biochemical pActivity 6.0
- KMT2A (lysine methyltransferase 2A): biochemical pActivity 4.95
- ALDH1A1 (aldehyde dehydrogenase 1 family member A1): biochemical pActivity 4.6
- GAA (alpha glucosidase): biochemical pActivity 4.6
- BLM (BLM RecQ like helicase): biochemical pActivity 4.4
- DYRK1A (dual specificity tyrosine phosphorylation regulated kinase 1A): biochemical pActivity 5.26
- RAD52 (RAD52 DNA repair protein): biochemical pActivity 4.92
- KDM4E (lysine demethylase 4E): biochemical pActivity 4.45
- MAPT (microtubule associated protein tau): biochemical pActivity 6.4
- DFR1: biochemical pActivity 7.64

Compound: PD119575
